Compound: Pemetrexed
Species: Homo sapiens
Database: DSigDB
Evidence: ChEMBL activity

Targets (3):
- SLC46A1 (solute carrier family 46 member 1)
- ATIC (5-aminoimidazole-4-carboxamide ribonucleotide formyltransferase/IMP cyclohydrolase)
- SLC19A1 (solute carrier family 19 member 1)
